bundle of His cell-Purkinje myocyte adhesion involved in cell communication
Homo sapiens, Gene Ontology annotations

The attachment of a bundle of His cell to a Purkinje myocyte via adhesion molecules that results in the cells being juxtaposed so that they can communicate.

Identifier: GO:0086073
Parent terms: is a heterotypic cell-cell adhesion; is a cardiac muscle cell-cardiac muscle cell adhesion; part of bundle of His cell to Purkinje myocyte communication
Aspect: biological process
Evidence codes: IMP mutant phenotype

Genes annotated directly (6):
- CTNNA3 (catenin alpha 3): involved in, IMP PMID:23136403
- DSC2 (desmocollin 2): involved in, IMP PMID:23863954
- DSG2 (desmoglein 2): involved in, IMP PMID:16505173
- DSP (desmoplakin): involved in, IMP PMID:12373648
- JUP (junction plakoglobin): involved in, IMP PMID:17924338
- PKP2 (plakophilin 2): involved in, IMP PMID:22889254
